Organism: Homo sapiens
Source: ChEA3 tissue library, other lower GI
Content: genes co-expressed with the factor in samples of this tissue

Co-expressed genes (300):
USH1C ST14 PLEKHG6 SLC39A5 MYH14 MYO7B AMN CDHR5 REG4 GATA6 URAD LGALS4 IL22RA1 CGN SLC22A23 ACSS1 HNF4A FOXA3 NHERF1 LRP5 PTK2B PLEKHA6 MISP AC009014.3 EFNA2
SLC9A3 MMP15 VIL1 AKAP1 ATOH1 PLCB3 ANO9 INAVA MNX1 ISX DOK4 FGFR4 TFF3 HNF1A LGALS2 B3GNT3 ABR NEURL1 CHP2 ANPEP PTPRF GNA11 DDC MTMR11 MAPK13
LMTK1 SOWAHA GATA5 ARHGAP27 MYO1D GPD1 CDC42EP5 MYO18A SYNPO VILL EPHX2 DHRS11 XPNPEP2 TMEM164 CORO2A CEBPA DGAT1 AC007325.2 TMPRSS2 GPA33 TMEM176A CYP2S1 ARHGEF10L NKX2-3 PIK3C2B
SLC6A7 C2orf72 CAMK2N1 UNC5CL TNFRSF14 CRACD SIPA1L3 PITX2 SLC27A2 TRIM14 CMIP MOGAT2 PRAG1 CARD10 MLXIPL MGAT4B MUC2 HKDC1 CLDN2 CDK18 CAMSAP3 TMT1B C1orf115 ESPN TJP2
SLCO2B1 NHSL1 FCGRT HEPH EFHD2 KHK CHRM4 MYO1A REEP6 EPS8L3 EXOC3 PLXNA2 OGDH CRYL1 FGFR3 ERBB2 NHSL3 SFXN3 SRC GUCD1 DNASE1 CYP27A1 CDHR2 EPPK1 CRYBA2
ALDH18A1 WNK2 SEMA4G ERBB3 PRR15L CERK TMEM176B TMEM150B MYO15B REPIN1 DUSP16 NRARP SERPINA1 HMX3 MUC13 GSTA1 KLC4 GRK2 TSPAN3 LRATD1 PRAP1 MEP1A KBTBD11 GRAMD4 CHAT
NEUROG3 RXRA ACO2 PLEKHA7 PKLR ZNF511-PRAP1 NR1I2 NDRG1 EPCAM MICALL2 TMEM45B MFN2 NLRP6 ATP1A1 BAHCC1 GOLIM4 DGKQ KCNK5 SUCLG2 HEPACAM2 SLC6A19 DGKZ SLC25A5 SPNS2 MINK1
IL17RE MYRF UCN3 ANKS4B NOL4L RPS6KA1 PCK2 SLC6A20 ACOX2 ARHGEF16 FEV MYORG PTPRH PHGR1 CLRN3 CAMK2G SACK1E CEP170B SLC45A3 PRDM16 DPEP1 PPARA RFLNA VIPR1 PRODH
EPS8L2 DCAF11 ARHGEF18 ZNF219 SLC7A7 ACVR1B GPRIN2 ADAP1 INSM1 SEMA6A FOXA1 TPRN LASP1 CCL25 TPRG1L ZZEF1 SLC12A7 ILRUN FBRSL1 ATP1B3 PRXL2B PBLD PRKCD ENPP7 ZFPM1
SOX9 RBP2 SPINK4 MYO5B C1orf116 STARD10 ABCC6 AFG3L2 DOT1L RAP1GAP SLC17A4 HHLA2 SMPD3 STK11 KLF13 VDR EPHB2 AOC1 MUC3A PADI2 ITM2C IGSF3 PDZD7 FOXP4 FMO1
GCG GPR142 CDH17 PHETA1 ERICH4 ITPKA NPY4R2 GALNT12 KRT8 EHBP1L1 TNIK HECTD3 MAST3 ITPR3 SMIM24 B3GNT7 GUCY2C HADH HEBP1 BNIP5 PRKCZ FA2H JADE2 ENTPD6 CAPN15
TDP2 NGEF TNFRSF11A PPIP5K1 CREB3L3 PLEKHS1 TSPAN8 CHMP4B PLAGL2 STX3 SCAMP5 ACSS2 ALDH1B1 DUSP26 SMAD7 RAPGEFL1 CEBPG IFNLR1 MST1 EXOC3L4 CES2 MCF2L HMX2 SLC7A9 NECTIN1

Transcription factor: CDX2 (caudal type homeobox 2)
